Organism: Mus musculus
Source: Alliance of Genome Resources disease annotations
Evidence codes: IEA electronic annotation; TAS traceable author statement

Associated genes (42):
- Apol7a (apolipoprotein L 7a): implicated via orthology, IEA based on APOL1 (Hsa)
- Mmp9 (matrix metallopeptidase 9): marker via orthology, IEA based on Mmp9 (Rno)
- Shh (sonic hedgehog signaling molecule): marker via orthology, IEA based on SHH (Hsa)
- Hspb1 (heat shock protein family B (small) member 1): marker via orthology, IEA based on HSPB1 (Hsa)
- Agtr2 (angiotensin II receptor, type 2): marker via orthology, IEA based on Agtr2 (Rno)
- Vwf (Von Willebrand factor): marker via orthology, IEA based on VWF (Hsa)
- Ccl3 (C-C motif chemokine ligand 3): marker via orthology, IEA based on CCL3 (Hsa)
- Cmas (cytidine monophospho-N-acetylneuraminic acid synthetase): implicated, TAS (Cmas<tm1.1Bwei>) PMID:31040189
- Actn4 (actinin alpha 4): implicated via orthology, IEA based on ACTN4 (Hsa)
- Actr3 (ARP3 actin-related protein 3): marker via orthology, IEA based on Actr3 (Rno)
- Tmem63c (transmembrane protein 63c): marker via orthology, IEA based on TMEM63C (Hsa)
- Hr (Hr, lysine demethylase and nuclear receptor corepressor): implicated via orthology, IEA based on Hr (Rno)
- Ppp3ca (protein phosphatase 3, catalytic subunit, alpha isoform): marker via orthology, IEA based on PPP3CA (Hsa)
- Srgap1 (SLIT-ROBO Rho GTPase activating protein 1): implicated, TAS (Srgap1<tm1a(KOMP)Wtsi>) PMID:33514561
- Trim8 (tripartite motif-containing 8): implicated via orthology, IEA based on TRIM8 (Hsa)
- Vldlr (very low density lipoprotein receptor): marker via orthology, IEA based on Vldlr (Rno)
- Apol10b (apolipoprotein L 10B): implicated via orthology, IEA based on APOL1 (Hsa)
- Serpine1 (serine (or cysteine) peptidase inhibitor, clade E, member 1): marker via orthology, IEA based on Serpine1 (Rno)
- Lipc (lipase C, hepatic type): implicated via orthology, IEA based on Lipc (Rno)
- Apol11a (apolipoprotein L 11a): implicated via orthology, IEA based on APOL1 (Hsa)
- Lpl (lipoprotein lipase): marker via orthology, IEA based on Lpl (Rno)
- Casp9 (caspase 9): marker via orthology, IEA based on Casp9 (Rno)
- Mir193a (microRNA 193a): implicated, TAS (Gt(ROSA)26Sor<tm3(tetO-Mir193)Arte>) PMID:23502960
- Trpc6 (transient receptor potential cation channel, subfamily C, member 6): implicated via orthology, IEA based on TRPC6 (Hsa), Trpc6 (Rno)
- Pias1 (protein inhibitor of activated STAT 1): marker via orthology, IEA based on Pias1 (Rno)
- Cd2ap (CD2-associated protein): implicated via orthology, IEA based on CD2AP (Hsa)
- Agt (angiotensinogen): marker via orthology, IEA based on Agt (Rno)
- Mmp2 (matrix metallopeptidase 2): marker via orthology, IEA based on Mmp2 (Rno)
- Apol10a (apolipoprotein L 10A): implicated via orthology, IEA based on APOL1 (Hsa)
- Apol9b (apolipoprotein L 9b): implicated via orthology, IEA based on APOL1 (Hsa)
- Apol7c (apolipoprotein L 7c): implicated via orthology, IEA based on APOL1 (Hsa)
- Ppp3cb (protein phosphatase 3, catalytic subunit, beta isoform): marker via orthology, IEA based on PPP3CB (Hsa)
- Myo9a (myosin IXa): implicated, TAS (Myo9a<em1Atuf>) PMID:33412162
- Rap1gap (Rap1 GTPase-activating protein): marker via orthology, IEA based on RAP1GAP (Hsa)
- Apol9a (apolipoprotein L 9a): implicated via orthology, IEA based on APOL1 (Hsa)
- Apol8 (apolipoprotein L 8): implicated via orthology, IEA based on APOL1 (Hsa)
- Apol7e (apolipoprotein L 7e): implicated via orthology, IEA based on APOL1 (Hsa)
- Apol11b (apolipoprotein L 11b): implicated via orthology, IEA based on APOL1 (Hsa)
- Agtr1a (angiotensin II receptor, type 1a): marker via orthology, IEA based on Agtr1a (Rno)
- Apol7b (apolipoprotein L 7b): implicated via orthology, IEA based on APOL1 (Hsa)
- Tnfaip2 (tumor necrosis factor, alpha-induced protein 2): implicated, TAS (Tnfaip2<tm1.1Ohno>) PMID:33722931
- Angpt2 (angiopoietin 2): marker via orthology, IEA based on Angpt2 (Rno)

Further genes annotated to more specific terms (14):
Ace, Actn1, Actn2, Actn3, Anln, Anxa5, Crb2, Inf2, Myo1e, Nphs2, Nr3c1, Pax2, Pla2g7, Plce1

Disease: focal segmental glomerulosclerosis
A clinicopathological syndrome or diagnostic term for a type of glomerular injury that has multiple causes, primary or secondary. Clinical features include PROTEINURIA, reduced GLOMERULAR FILTRATION RATE, and EDEMA. Kidney biopsy initially indicates focal segmental glomerular consolidation (hyalinosis) or scarring which can progress to globally sclerotic glomeruli leading to eventual KIDNEY FAILURE.
Identifier: DOID:1312
Synonyms: FGS; focal glomerular sclerosis; Focal Glomerulosclerosis; Focal Sclerosing Glomerulonephritides; Focal Sclerosing Glomerulonephritis; FSGS
Parent terms: is a glomerulosclerosis
Child terms with annotated genes: nephrotic syndrome type 2 (6); focal segmental glomerulosclerosis 1 (5); focal segmental glomerulosclerosis 2 (1); focal segmental glomerulosclerosis 5 (1); focal segmental glomerulosclerosis 6 (1); focal segmental glomerulosclerosis 7 (1); focal segmental glomerulosclerosis 8 (1); focal segmental glomerulosclerosis 9 (1); focal segmental glomerulosclerosis 3 (1)
